# MP_MUSCLE_PHENOTYPE

Organism: Mus musculus
Source: MSigDB 2026.2.Mm, Mammalian Phenotype Ontology

the observable morphological and physiological characteristics of the mammalian tissue composed of contractile cells or fibers that effects movement of an organ or part of the body that are manifested through development and lifespan

Members (1597):
Smarca2, Lipe, Itgb1, Gli2, Hydin, Ppp3ca, Lemd2, Chga, Dsc2, Avpr1a, Chrd, Pcolce, Mbnl3, Tnnc1, Tmem184b, Pkn1, Kifbp, Babam1, F3, Wars1, Gulo, Flnc, Sucla2, Gys1, Rundc1,
Marveld2, Cfap276, Klf2, Nox1, Als2, Tmem106b, Mir208a, Tecrl, Nos3, Cyp51, Frem1, 2310039L15Rik, Map4, Tcaf2, Notch2, Araf, Stag1, Fancl, Myh10, Slk, Tmem94, Agl, Mir1a-2, mt-Co1, Lum,
Cap2, Lrp1, Sgsh, Hmbs, Fn1, Nos2, Foxj3, Lmod3, Ptprj, Sypl2, Rpgrip1l, Smarcd3, Ramp1, Men1, Sox17, Npr1, Foxp1, Glra1, Lztr1, Ate1, Esr1, Zdhhc16, Maml1, Gjd4, Tbx5,
Chd7, Rbl1, P2ry6, Ltn1, Wnk1, Kif7, Ap2b1, Orai1, Clpp, Vcl, Ergic3, Nr2f1, Ucp3, Mmp2, Mlxip, Mgrn1, Tln2, Ids, Ostn, Mtor, Serac1, Nid1, Tnnt3, Slc4a7, Nog,
Irx4, Myh11, Pax9, Ube4b, Dnah11, Gja5, Mymx, Ada, Klhl29, Dll3, Ncoa6, Acadm, Col1a2, Kit, Cdc42, Dcaf6, Bcl6, Hoxb2, Ndn, Notum, Dmpk, Cd86, Arrb1, Akt1, Setd5,
Awat2, Kl, Rela, Popdc1, Csnk1g2, Kansl1, Pln, Mapk14, Pomgnt1, Ewsr1, Crebbp, Dock3, Mypn, Dnm2, Dpp9, Pikfyve, Celf4, Atp7b, Kcng2, Kcna1, Foxj1, Csde1, Fbln1, H13, Vdr,
Grk5, Adgrg6, Rreb1, Rpgr, Popdc2, Plpp7, Sfrp2, Cav2, Ptgs2, Stim1, Nodal, Gpld1, Pla2g6, Ghitm, Myf6, Igf1, Prmt7, Serp1, Ano1, 2500002B13Rik, Rb1cc1, Cntnap1, Hoxb4, Slc25a4, Clp1,
Baz1b, Pla2g10, Ppt1, Fes, Gja1, Hdac9, Kif21a, Cacnb4, Mybpc2, Nr1h2, Trim55, Smtnl1, Pik3r1, Mylpf, Vegfb, Alx4, Vdac3, Ifrd1, Ninj2, Orm1, Dtna, Pfkm, Sall3, Eml1, Mpv17,
Pitx1, Cacna1h, Pik3cg, Cox14, Klhl31, Txnrd2, Aifm1, Gabrb3, Zmynd11, Ergic2, Ywhae, Hmga1, Cald1, Traf2, Fmod, Arid2, Rbpms, Inpp4a, Fabp3, Myof, Klf3, Musk, Aplnr, Arhgap1, R3hdml,
Hsd17b3, Flt3, Igsf3, Tgfb1i1, Ccs, Arid1b, 3425401B19Rik, Comp, Smyd3, Kif26a, Edn1, Hcn4, Hgsnat, Mir92b, Tmem263, Stmp1, Corin, C1qtnf9, Rem1, Tgfb2, Relb, Myo6, Prkaa1, Jph2, Tmod1,
Tbc1d20, Myc, Pdxp, Prdm4, Mir145a, Rnf5, Shh, Cisd2, Atp2b4, Nexn, Mamstr, Col19a1, Dnah5, Dhfr, Tmem100, Tbc1d25, Atp1a1, Clip3, Clcn1, Speg, Tsc2, Gab1, Sh3pxd2a, Mybpc3, Ppp3cb,
Scyl3, Sod1, Thrb, Stub1, Hand2, Abhd15, Cth, Acta2, Prkag2, Izumo2, Rxra, Lfng, Adm, Tmem11, Reln, Hic2, Cebpb, Gpr4, Nmnat2, Atp11a, Gucy1a1, Il6, App, Cacng1, Samd1,
Tlr7, Ank, Socs2, Pomt1, Txnip, Daam1, S100a1, Hba-a1, Gla, Rbp4, Adamts2, Frem2, Hspb8, Dguok, Hhex, Zfp280d, Myh3, Lrrc8a, Slc1a4, Sod3, Coro1c, Atxn7, Trappc10, Adamts17, Npat,
Trim37, Cav3, Erbb4, Syt1, Rbm20, Cdkal1, 4933434E20Rik, Ivns1abp, Foxf2, Rer1, Hoxc13, Creb3, Zfp106, Pcdha9, Kcnn4, Map3k3, Csf1, Esrrg, Prdm1, Mkx, Stk11, Hoxa2, Fuz, Adora2a, Map3k7,
Map1s, Slc2a5, Adipoq, Ngf, Erp44, Canx, Slc18a3, Eif4h, Efhc1, Abhd6, Acta1, Grk2, Gng5, Vcp, Rims4, Psen1, Kat6b, Npr2, Klk1, Snhg15, Nrp2, Gaa, Tll2, Wdr35, Sik2,
Fxr1, Plce1, Raf1, Lims2, Emd, Gata5, Hexb, Ddah1, Nxn, Ace2, Serpine1, Obscn, Sos1, Kcnmb1, Fgf6, Mss51, Rgs2, Slc4a4, Steap4, Tnnt2, Kcnc2, Cd163, Dusp6, Hbegf, 5430431A17Rik,
Chn1, Dkk1, Mir22, Wasf1, Arhgap18, Mapt, Dmrt2, Cacna1a, Pdgfa, Cdk10, Msgn1, Gas7, Pdgfra, Apln, Dhrs7b, Pak4, Cdkn1c, Gnao1, Ighmbp2, Mecom, Hif1an, Mir214, Tgfa, Vps54, Oxct1,
Ndst1, Foxk1, Pparg, Hip1, Sult1a1, Terc, Cox6a1, Aspa, Ahr, Ndufs4, Sgcg, Pdk2, Rbm39, Col6a1, Pax1, Arid3a, Sptb, Rapgef1, Scn1a, Mlip, Atcay, Asl, Pde4d, Robo4, Uvrag,
Scn4a, Gipc1, Calm2, Grid2, Grb10, Syngr1, Glrx3, Jsrp1, Prkcq, Rnd3, Mrps34, Tcf7l2, Slc6a5, Rbl2, Cavin1, Zfpm2, Cxcr4, Poldip2, Hhipl1, Taf7l, Ctnna3, Slc6a9, Cxcl12, Apoe, Pax7,
Nrg1, Anxa6, Trp53, Trim63, Acvrl1, Cd59a, Thra, Trio, Serpinc1, Epm2a, Abcg5, Gjc1, Sms, Elmo2, Tor1a, Coq8a, Cebpa, Ly6e, Tcf21, Srl, Ceacam2, Egfr, Usp19, Cyp11a1, Trpc6,
Mus81, Gan, Arb2a, Irs1, Prickle1, Mybphl, Neu2, Zfp36, Abca1, Hoxc10, Ovol2, Vav3, Fkbp1b, Rock1, Wnt10b, Myh1, Col13a1, Aldh1a2, Vapb, Nppb, Mrtfa, Cacna2d1, Smn1, Avpi1, Sufu,
Arhgef3, Ralgapa1, Fbxo32, Hdac2, Tk2, Ptgs1, Ncf1, Tll1, Tshz3, Eif2ak4, Tgm2, Chst11, Mb, Myh6, Chst14, Hdnr, Ndufs6, Dmd, Bmp10, Arhgap26, Chrm2, Jup, Cbl, Pdlim3, Pgr,
Thap11, Trappc9, Mmp14, Trim72, Dlg1, A1cf, Lpar4, Dcn, Foxn1, Morc2a, Tnni3k, Mycbp2, Ppargc1a, Kcnj2, Capn3, Map3k1, Foxh1, Fgf9, Col1a1, Gm5544, Acadvl, Fxyd1, Por, Bsn, Sync,
Abi1, Bckdk, Plin4, Psph, Rcan1, Cflar, Ppard, 2310065F04Rik, Pex1, Adamts10, Vps16, Pacsin3, Prdm6, Fig4, Erbb3, Irag1, Elp6, Actn2, Pptc7, Ndnf, Zfp36l1, Vegfa, Morf4l1, Chat, Zfp950,
Prrc2b, Wfikkn2, Zeb1, Tbx18, Pik3ca, Eln, Sirt7, Srsf10, Mtmr14, Vav2, Pabpn1, Kcnv1, Slc2a4, Phka1, Srsf5, Chd4, Fmc1, Sco2, Clcc1, Coq9, Adamtsl2, Fbn1, Pkp2, Sgca, Zdhhc9,
Foxm1, Cdh2, Degs1, Meox2, Lgals1, Cyp11b2, Gmppa, Kctd10, Med1, Foxe3, Lamb1, Ache, Casp8, Shroom3, Egln2, Ppa1, Inhbb, Litchi, Kif3a, Parl, Jph1, Nuggc, Acvr1, Atpaf1, Pdzk1,
Atrn, Ubr1, Myh4, Hcfc1, Sirt1, Kdm6a, Agtpbp1, Tnks, Ednrb, Sh3tc1, Cfap57, Elp1, Csrp3, Egln1, Leprotl1, Sec61a1, Cacna1d, Bcl2l13, Kif1b, Ctns, Ppp1r3a, Txndc5, Eif3f, Selenos, Ddr2,
Chrm5, Gars1, Appl1, Kcnj6, Traf6, Slc27a1, Tnf, Pask, Prkca, Akap12, Mylk, Atg16l1, Gabra1, Ank2, Ido1, Ins2, Uchl3, Pold1, Abl1, Ptgdr, Stmn1, Ywhaq, Adgrg7, Pdcd1, Trpv4,
Spta1, Sema3a, Galc, Ncoa3, Hmx3, Trdn, Adcy6, Pdgfb, Immt, Wt1, Grm1, Myo5a, mt-Nd6, Ssu2, Ier3, Atp5if1, Il10, Myzap, Sptbn1, Jam3, Ptger3, Pnpla2, Ctsl, Mcm2, Gyg1,
Ptch1, Rtn2, Bmpr2, Pus1, Qki, Lmnb1, Gnas, Agtr2, Snap25, Rasa1, Atp1a3, Arid5b, Lmod2, Cldn12, Calr, Hspg2, Cacna1s, Disp1, Tpp1, Thsd4, Pcsk1, Mrtfb, Gas2l2, Agrn, Lmo7,
Tbx1, Atxn1, Dlx5, Serpind1, Nppa, Cpe, Tmem182, Pde1a, Opa1, Rad18, Lrig3, Ntrk1, Enpp1, Ankrd2, Angel2, Zmpste24, Fam120b, Htra2, Dnajc15, Enho, Th, Ltbp1, Vgll2, Col4a2, Wasf2,
Atp13a3, mt-Rnr2, Pmp22, Insr, Rangrf, Ttpa, Cbs, Calcrl, Cdc26, Crim1, Il6st, Ryr1, Tbce, B4gat1, Eftud2, Gdnf, Icam1, Hif3a, Npas4, Capn6, Fgfrl1, Pecam1, Pgap2, Hoxd13, Aldh2,
Ppp1r12b, Hand1, Tph1, Inhba, Srpk3, Efna1, Fendrr, Smad6, Vip, Chrm4, P3h1, Ptprb, Atp1a2, Cibar1, Myf5, Aqp1, Hcrtr2, Ubp1, Nup35, Afg3l2, P2ry14, Nfat5, Pex13, Apex1, Pepd,
Plekha1, Htr2a, Cryab, Gabrg2, Rapsn, Megf8, Rrad, Pcmt1, Adam7, Bub1b, Epg5, Gas2l3, Lox, Zfand5, Sorl1, Strada, Hif1a, Igf2bp1, Aldh5a1, Pten, Gbe1, Cmya5, Casq1, Cx3cr1, Plxnd1,
Hoxc8, Twist2, Kalrn, Eng, Arfgef3, Col14a1, Cacna1c, Gatm, Wfikkn1, Hectd3, Hrh1, Fgf2, Kdm3a, Slc12a6, Cpap, Magel2, Nprl3, Scyl1, Mrln, Mbnl1, Slc39a8, Phip, Egr3, Scn3b, Fst,
Xirp2, Hcn1, Slc6a6, Camkmt, Fam161b, Sgce, Slc8a3, D830005E20Rik, Mesp2, Ecel1, Xpnpep1, Neu1, Dnm3os, Actmap, Matr3, Pkd1, Prepl, Rapgef4, Cnp, Lncpint, Timp3, Cisd3, Igfbp3, Ptcd1, Shox2,
Sspn, Hexim1, Plin1, Cfl2, Myo18a, Smg9, Kcnj8, Dok7, Sh3pxd2b, Polg, Arx, Lrrc25, Parva, Myocd, Foxo1, Robo1, Ankrd17, Mnx1, Itpa, Dysf, Plaat3, Alpl, Mapkapk2, Fnip1, Alpk3,
Abca5, Mospd3, Arhgap42, Hmgxb3, Casp3, Styxl2, Ppp3r1, Nhlrc1, Wars2, Cmtm3, Actc1, Btaf1, Wdr19, Asxl3, Pts, Lama4, Mlx, Arid1a, Pcdh15, Mycn, Tmprss2, Smtn, Nol3, Klhl40, Ryr3,
Med24, Ocln, Abcc9, Itga7, Sulf1, Arsb, Lep, Scn5a, Nipbl, Phc1, Cxadr, Ppp1r13l, Kdm1a, Lrrc10, Vim, B9d2, Gad2, Syne1, Aars1, Rtel1, Slc39a14, Myoz1, Bnip3, Apobec2, Chtop,
Cirbil, Micu1, Rbpj, Tbx15, Smad7, Twist1, Samd4, Otx2, Sox15, Ppp2r5c, Fbn2, Vkorc1, Prkg1, Hnrnpa1, Aebp2, Chrne, Zic1, Dll1, Igf2r, Pdpn, Trpc4, Erbb2, Lpo, Kcne5, Or51e1,
Dlx2, Rbks, Hoxa1, Atp2a2, Rb1, H6pd, Has2, Acads, Lrp2, Brd2, Tatdn1, Ccr2, Adra2b, Tal1, Ckmt2, Arhgef12, Wdfy3, Cox7a2l, Xdh, Ky, Col5a3, Eif4ebp1, Crhr2, Ren1, Gfra1,
Slc13a5, Slc6a8, Dll4, Ahcy, Mustn1, Anpep, Gtf2ird1, Hopx, Foxc2, Entpd1, Hcrt, D930028M14Rik, Csrp2, Lmod1, Jarid2, Hmox1, Fgf16, Col15a1, C2cd5, Dusp1, Abi3bp, Adam17, Ldb3, Col25a1, Ssr2,
Cstb, Opa3, Hacd2, Rfx3, Spaar, Prrt2, Nek6, Cert1, Lpl, Hoxa3, Fbxl3, Erg, Ccl2, Baiap2l2, Ptk2, Mef2c, Col3a1, Zfp235, Gnptab, Rps6ka3, Ap4e1, Tgfbr3, Rarres2, Kmt2a, Npl,
Tbx3, Zfp418, Esr2, Ripply2, Ryr2, Arhgef9, Hsd17b7, Zbed6, Trak1, Bag5, Inpp5k, Pros1, Mtln, Ccm2, Mymk, Pygm, Nsun2, Mpzl3, Cacnb1, Dag1, Car3, Dock1, Klf5, Crtc3, Adamts6,
Chrng, Tbc1d1, Efemp2, Btd, Tns3, Calb1, Ski, Xk, Camk2d, Mylk4, Tardbp, Pdlim5, Rpl3l, Bmal1, Acot12, Sall4, Mmp9, Pbx1, Akt2, Plec, Neb, Kcna5, Pdx1, Itgav, Pbx4,
Tcf15, Tnni3, Senp2, Pax3, Bgn, Anxa11, Akap13, Nbea, Mylk2, Scn8a, Trim54, Kcne4, Runx3, Tlr4, Slc32a1, Igf1r, Sacs, Stat1, Naca, Vamp4, Cfh, Tmsb4x, Stac3, Rps6kb1, Man2b1,
Ube3c, Adcyap1, Nemf, Ncam2, Sptan1, Ccr5, Cd36, Trp63, Adam12, Ntf3, Mapk8, Tbc1d7, Ar, Cacna2d2, Grem2, Mstn, Bag3, Pdc, Mapk9, Perm1, Hspb7, Thbs4, Nkx2-5, Myod1, Ttn,
Myog, Sptbn4, Met, Ifng, Mpp3, Bex1, Klf15, Ret, Pnpla7, Pex7, Prkcd, Strit1, Galnt3, Mylk3, Dync1h1, Fgfr2, Ramp2, Lmna, Tpm3, Notch1, Fas, Psap, Thbs1, Ager, Actn4,
Gata4, Ep300, Tdg, S1pr1, Epc1, Crem, Rnf170, Xiap, Klhl41, Limch1, Nos1ap, Kcnma1, Micu2, Hsd11b1, Npy1r, Bcar1, Htr2c, Dst, Sgpl1, Qars1, Acacb, Synm, Sln, Ptcd2, Gabarapl1,
Angpt1, Ark2n, Casq2, Mrps12, Cox7a1, Myo18b, Kcna3, Col4a1, Fbxo10, Kcne1, Kras, Olig2, Mdga2, Tnmd, Acp1, Odad2, Atp2b1, Tnnt1, Tnfsf11, Smad5, Dusp8, Itpr1, Trim29, Myt1, Agxt2,
Adam19, Taar8b, Vgll4, Plaur, Trp53bp1, Atp2a1, Atp2a3, Ccn3, Kcnj3, Nf1, Bcl2, Olr1, Casr, Dsg2, Dhtkd1, Dnase2a, Slc7a10, Fzd4, Mbnl2, Glrb, Hprt1, Fgf10, Slc8a1, Twnk, Ckm,
Inpp5d, Cltrn, Ltbp4, Large1, Il18, Sp4, Pla2g5, Platr4, Creg1, Pdss2, Ntsr1, P3h4, Ptger2, Cav1, Hadhb, Cdk13, Tlr3, Sod2, Pls3, Nebl, Cacnb3, Scx, Commd9, Tubb4a, Foxk2,
Vnn3, Selenon, mt-Tk, Chrm3, Hlx, Gt(ROSA)26Sor, Lmbrd1, Lama2, Hnf1a, Kcnq1, Polb, Aph1a, Hacd1, Hcn3, Agt, Tead1, Lpin1, Ndrg4, Csnk2a1, Gm45670, Bace1, Xirp1, Rala, Mrgprd, Lepr,
Tmem204, Hipk2, Ppara, Tbc1d4, Mgp, Tfap2b, Lats2, Nedd4, Dnm1l, Tars3, Clnk, Hras, Fam227b, Pabir1, Ackr3, Asah1, Col6a3, Smyd1, Sun1, Cir1, Sgcb, Kcnip2, Irs2, Jmjd6, Asic2,
Hoxc4, Meg3, Scamp5, Cd47, Mocs2, Cnot3, Adra1b, Fhl1, Hat1, Ppt2, Mest, Ptprm, Fkbp1a, Rbm24, Clec9a, Ephb4, Cyp19a1, Ptk2b, Cntf, Abcb11, Hgs, Chd2, Asph, Ano5, Adra1d,
Adra1a, Thbs2, Ctcf, Ptchd1, Pdgfrb, Efemp1, Calm1, Cdkn1b, Cthrc1, Adck2, Casz1, Ece1, Cit, Dnajc11, Pard3b, Etv1, 4933430I17Rik, Hottip, Htr3a, Rxrg, Mpo, Ngfr, Hoxd12, Eef1a2, Rrm2b,
Barx2, Hsd11b2, Qprt, Evl, Neurl2, Crk, Dscam, Nkx2-3, Nxnl2, Pex5, Eya1, Slc4a1, Abhd12, Acan, Nr1d1, Lbx1, Col12a1, Slc3a1, Ercc1, Ednra, Rps6ka2, Epo, Pmm2, Ppp1r3c, Hilpda,
Flrt2, Fkrp, Coq6, Tmem70, Slc26a4, Map2k5, Itgb3, B9d1, Sgcd, Nrp1, Ethe1, Clu, Fbxw5, Pla2g4a, Kcnj11, Tcap, Galnt1, Gfra2, Spp1, Trim32, Ccr10, Plaa, Kif16b, Shc1, Dnajb4,
Myl7, Syt7, Rora, Nfatc3, Plaat1, Ahsg, Efnb2, Mettl21c, Mtg1, Mfsd8, Prkab2, Zdhhc13, Mybpc1, Slc34a1, Hoxb1, Trex1, Plod1, Rsph9, Ak1, Rap1gds1, Fbln5, Hadha, Plod3, Nrtn, Plod2,
Nr2f2, Hspd1, Ecsit, Vcam1, Utf1, Plat, Tbx20, Mterf2, Prkag3, Elp2, Slc7a7, Xbp1, Atp7a, Bach1, Pak1ip1, Med30, Tulp4, Mtm1, Sh3bp2, Fhod3, Ank1, Ehbp1l1, Gata3, Wnt1, Nos1,
Mcoln1, Cd44, Dusp14, Cul3, Ndrg1, Asnsd1, Prnp, Kbtbd13, P2rx4, Chchd10, Ppargc1b, Timp4, Mgat2, Des, Sox2, mt-Tl1, Hrc, Myoz2, Fat3, Strip2, Six1, Usp14, Tincr, Htr2b, Hmox2,
Prkaa2, Pdcd10, Creb1, Chkb, Fzd8, Clmp, Actn3, Taok1, Mapk11, Sox7, Gsc, Fadd, Ilf3, Mecp2, Itprid2, Cybb, Adgb, Mapk1, Qrich1, Notch3, Abitram, Plau, Lamc1, Tgfbr1, Slc6a4,
Pitx2, Dnajc5, Kcnh2, Mir503hg, Tgfb1, Gucy1b1, Cyp2j5, Idua, Hey2, Gpsm1, Pvalb, Cbx6, Sectm1a, Arl16, Mapk7, Braf, Tek, Socs1, Ihh, Trpm2, Mto1, Igf2, Actc1dt, Kcnk6, Cpt1c,
Plin5, Abcg8, Epor, Asb7, Maoa, Tab1, Inpp5f, Sphk1, Tiparp, Stk39, Ppp1r14a, Tmprss6, Slit3, Nedd4l, Myl2, Bin1, Uts2r, Ptpn11, Lamp2, Bmp4, Hjv, Cdk5rap1

Exact source: MP:0005369
